Organism: Rattus norvegicus
Source: Rat Genome Database disease ontology annotations
Evidence codes: ISO sequence orthology

Genes annotated directly (1):
- Aebp1 (AE binding protein 1): ISO from OMIM; ISO from ClinVar PMID:16199547

Disease: Ehlers-Danlos syndrome classic-like 2
An Ehlers-Danlos syndrome that has material basis in homozygous or compound heterozygous mutation in the AEBP1 gene on chromosome 7p13 and that is characterized by severe joint and skin laxity, osteoporosis involving the hips and spine, osteoarthritis, soft redundant skin that can be acrogeria-like, delayed wound healing with abnormal atrophic scarring, and shoulder, hip, knee, and ankle dislocations.
Identifier: DOID:0080732
Synonyms: AEBP1-related condition; AEBP1-related disorders; EDSCLL2
Parent terms: is a autosomal recessive disease; is a Ehlers-Danlos syndrome
